microRNA set: NONHSAG046915
Species: Homo sapiens
Database: miEAA, NPInter mature

microRNAs (2):
- hsa-miR-6835-3p
- hsa-miR-488-3p
